Compound: SB-341556
Species: Homo sapiens
Database: Probes & Drugs

Targets (4):
- GSK3A (glycogen synthase kinase 3 alpha): biochemical pActivity 6.59
- GSK3B (glycogen synthase kinase 3 beta): biochemical pActivity 6.59
- SLK (STE20 like kinase): biochemical pActivity 6.92
- STK10 (serine/threonine kinase 10): biochemical pActivity 6.02
